Organism: Homo sapiens
Source: GTRD 20.06 (part 2 of 4)
Method: at least one ChIP-seq meta-cluster of the factor in the promoter, -1000 to +100 bp from the transcription start site

Bound genes, continued:
ENSG00000150526, ENSG00000151327, ENSG00000152926, ENSG00000154874, ENSG00000158169, ENSG00000159216, ENSG00000159239, ENSG00000163156, ENSG00000163602, ENSG00000164053, ENSG00000164616, ENSG00000166848, ENSG00000167774, ENSG00000167807, ENSG00000169093, ENSG00000170919, ENSG00000172014, ENSG00000174840, ENSG00000175170, ENSG00000176654, ENSG00000176700, ENSG00000176912, ENSG00000178081, ENSG00000178636, ENSG00000178882,
ENSG00000179082, ENSG00000180385, ENSG00000181135, ENSG00000181222, ENSG00000182621, ENSG00000182912, ENSG00000184414, ENSG00000186184, ENSG00000186301, ENSG00000186448, ENSG00000186854, ENSG00000187534, ENSG00000187812, ENSG00000188002, ENSG00000188223, ENSG00000196096, ENSG00000196295, ENSG00000196605, ENSG00000196741, ENSG00000196826, ENSG00000196951, ENSG00000197099, ENSG00000197536, ENSG00000197670, ENSG00000197912,
ENSG00000197943, ENSG00000198211, ENSG00000200084, ENSG00000203321, ENSG00000203441, ENSG00000203546, ENSG00000203709, ENSG00000203761, ENSG00000203804, ENSG00000204060, ENSG00000204709, ENSG00000204872, ENSG00000205464, ENSG00000205534, ENSG00000205794, ENSG00000206417, ENSG00000206828, ENSG00000212127, ENSG00000212978, ENSG00000213204, ENSG00000213228, ENSG00000213297, ENSG00000213888, ENSG00000213999, ENSG00000214189,
ENSG00000214265, ENSG00000214369, ENSG00000214439, ENSG00000214646, ENSG00000214796, ENSG00000214900, ENSG00000214999, ENSG00000215067, ENSG00000215154, ENSG00000215158, ENSG00000215447, ENSG00000215790, ENSG00000215878, ENSG00000216331, ENSG00000216775, ENSG00000217801, ENSG00000218617, ENSG00000219375, ENSG00000220804, ENSG00000221857, ENSG00000223398, ENSG00000223473, ENSG00000223478, ENSG00000223508, ENSG00000223546,
ENSG00000223635, ENSG00000223653, ENSG00000223725, ENSG00000223734, ENSG00000223745, ENSG00000223797, ENSG00000223813, ENSG00000223935, ENSG00000224032, ENSG00000224086, ENSG00000224093, ENSG00000224157, ENSG00000224311, ENSG00000224358, ENSG00000224366, ENSG00000224441, ENSG00000224465, ENSG00000224467, ENSG00000224505, ENSG00000224616, ENSG00000224647, ENSG00000224897, ENSG00000224916, ENSG00000224988, ENSG00000225138,
ENSG00000225442, ENSG00000225511, ENSG00000225650, ENSG00000225727, ENSG00000225806, ENSG00000225880, ENSG00000225975, ENSG00000225981, ENSG00000226200, ENSG00000226239, ENSG00000226314, ENSG00000226419, ENSG00000226445, ENSG00000226510, ENSG00000226803, ENSG00000226819, ENSG00000226864, ENSG00000226900, ENSG00000227014, ENSG00000227036, ENSG00000227038, ENSG00000227110, ENSG00000227262, ENSG00000227398, ENSG00000227492,
ENSG00000227540, ENSG00000227543, ENSG00000227589, ENSG00000227634, ENSG00000227671, ENSG00000227702, ENSG00000227775, ENSG00000227790, ENSG00000227946, ENSG00000228002, ENSG00000228015, ENSG00000228065, ENSG00000228175, ENSG00000228201, ENSG00000228265, ENSG00000228274, ENSG00000228288, ENSG00000228293, ENSG00000228323, ENSG00000228327, ENSG00000228393, ENSG00000228404, ENSG00000228432, ENSG00000228485, ENSG00000228616,
ENSG00000228624, ENSG00000228695, ENSG00000228709, ENSG00000228782, ENSG00000228791, ENSG00000228801, ENSG00000228816, ENSG00000228839, ENSG00000228903, ENSG00000229167, ENSG00000229273, ENSG00000229388, ENSG00000229498, ENSG00000229539, ENSG00000229666, ENSG00000229766, ENSG00000229931, ENSG00000229947, ENSG00000230201, ENSG00000230310, ENSG00000230530, ENSG00000230555, ENSG00000230570, ENSG00000230647, ENSG00000230658,
ENSG00000230695, ENSG00000230866, ENSG00000230952, ENSG00000230955, ENSG00000231113, ENSG00000231154, ENSG00000231160, ENSG00000231188, ENSG00000231294, ENSG00000231304, ENSG00000231703, ENSG00000231840, ENSG00000231856, ENSG00000231881, ENSG00000231988, ENSG00000232098, ENSG00000232104, ENSG00000232202, ENSG00000232445, ENSG00000232546, ENSG00000232874, ENSG00000232912, ENSG00000233038, ENSG00000233058, ENSG00000233098,
ENSG00000233203, ENSG00000233255, ENSG00000233396, ENSG00000233483, ENSG00000233509, ENSG00000233780, ENSG00000233797, ENSG00000233825, ENSG00000234494, ENSG00000234509, ENSG00000234535, ENSG00000234678, ENSG00000234690, ENSG00000234816, ENSG00000235084, ENSG00000235214, ENSG00000235354, ENSG00000235494, ENSG00000235501, ENSG00000235663, ENSG00000235790, ENSG00000236008, ENSG00000236017, ENSG00000236021, ENSG00000236153,
ENSG00000236200, ENSG00000236269, ENSG00000236352, ENSG00000236514, ENSG00000236519, ENSG00000236527, ENSG00000236617, ENSG00000237021, ENSG00000237265, ENSG00000237298, ENSG00000237301, ENSG00000237361, ENSG00000237436, ENSG00000237494, ENSG00000237753, ENSG00000237831, ENSG00000237854, ENSG00000237945, ENSG00000238045, ENSG00000238123, ENSG00000238166, ENSG00000238221, ENSG00000238279, ENSG00000238287, ENSG00000238290,
ENSG00000239523, ENSG00000240050, ENSG00000240429, ENSG00000240790, ENSG00000242242, ENSG00000242797, ENSG00000243024, ENSG00000243225, ENSG00000243479, ENSG00000244036, ENSG00000244167, ENSG00000244255, ENSG00000244513, ENSG00000244573, ENSG00000244627, ENSG00000244879, ENSG00000245059, ENSG00000245322, ENSG00000245552, ENSG00000245750, ENSG00000245904, ENSG00000245910, ENSG00000245958, ENSG00000246250, ENSG00000246334,
ENSG00000246877, ENSG00000246889, ENSG00000246898, ENSG00000246982, ENSG00000247199, ENSG00000247317, ENSG00000247324, ENSG00000247735, ENSG00000247844, ENSG00000248092, ENSG00000248101, ENSG00000248121, ENSG00000248161, ENSG00000248275, ENSG00000248461, ENSG00000248727, ENSG00000248925, ENSG00000249085, ENSG00000249141, ENSG00000249240, ENSG00000249378, ENSG00000249540, ENSG00000249572, ENSG00000249673, ENSG00000249740,
ENSG00000249846, ENSG00000249898, ENSG00000249967, ENSG00000250061, ENSG00000250264, ENSG00000250299, ENSG00000250349, ENSG00000250362, ENSG00000250644, ENSG00000250999, ENSG00000251131, ENSG00000251161, ENSG00000251298, ENSG00000251357, ENSG00000251396, ENSG00000251445, ENSG00000251516, ENSG00000251685, ENSG00000252192, ENSG00000252211, ENSG00000253320, ENSG00000253428, ENSG00000253552, ENSG00000253582, ENSG00000253603,
ENSG00000253666, ENSG00000253669, ENSG00000253695, ENSG00000253720, ENSG00000253882, ENSG00000253917, ENSG00000254027, ENSG00000254483, ENSG00000254635, ENSG00000254678, ENSG00000254699, ENSG00000254732, ENSG00000254854, ENSG00000254929, ENSG00000255045, ENSG00000255073, ENSG00000255104, ENSG00000255121, ENSG00000255136, ENSG00000255182, ENSG00000255198, ENSG00000255234, ENSG00000255292, ENSG00000255432, ENSG00000255439,
ENSG00000255507, ENSG00000255508, ENSG00000255513, ENSG00000255517, ENSG00000255568, ENSG00000255663, ENSG00000255730, ENSG00000255835, ENSG00000255966, ENSG00000255992, ENSG00000256028, ENSG00000256030, ENSG00000256073, ENSG00000256100, ENSG00000256159, ENSG00000256164, ENSG00000256206, ENSG00000256377, ENSG00000256407, ENSG00000256514, ENSG00000256591, ENSG00000256594, ENSG00000256632, ENSG00000256646, ENSG00000256825,
ENSG00000256861, ENSG00000256950, ENSG00000256966, ENSG00000257052, ENSG00000257135, ENSG00000257155, ENSG00000257252, ENSG00000257303, ENSG00000257327, ENSG00000257341, ENSG00000257355, ENSG00000257379, ENSG00000257433, ENSG00000257489, ENSG00000257512, ENSG00000257800, ENSG00000257808, ENSG00000257830, ENSG00000257839, ENSG00000257878, ENSG00000258017, ENSG00000258082, ENSG00000258101, ENSG00000258114, ENSG00000258168,
ENSG00000258186, ENSG00000258230, ENSG00000258285, ENSG00000258325, ENSG00000258404, ENSG00000258457, ENSG00000258465, ENSG00000258504, ENSG00000258527, ENSG00000258568, ENSG00000258620, ENSG00000258653, ENSG00000258655, ENSG00000258674, ENSG00000258677, ENSG00000258704, ENSG00000258728, ENSG00000258790, ENSG00000258924, ENSG00000258941, ENSG00000258957, ENSG00000258982, ENSG00000259053, ENSG00000259060, ENSG00000259066,
ENSG00000259080, ENSG00000259088, ENSG00000259132, ENSG00000259171, ENSG00000259215, ENSG00000259228, ENSG00000259235, ENSG00000259316, ENSG00000259319, ENSG00000259347, ENSG00000259349, ENSG00000259467, ENSG00000259579, ENSG00000259595, ENSG00000259641, ENSG00000259687, ENSG00000259699, ENSG00000259738, ENSG00000259784, ENSG00000259788, ENSG00000259826, ENSG00000259827, ENSG00000259900, ENSG00000259943, ENSG00000259984,
ENSG00000260000, ENSG00000260007, ENSG00000260018, ENSG00000260093, ENSG00000260101, ENSG00000260170, ENSG00000260209, ENSG00000260219, ENSG00000260233, ENSG00000260274, ENSG00000260342, ENSG00000260352, ENSG00000260404, ENSG00000260430, ENSG00000260493, ENSG00000260519, ENSG00000260526, ENSG00000260608, ENSG00000260669, ENSG00000260678, ENSG00000260714, ENSG00000260729, ENSG00000260735, ENSG00000260774, ENSG00000260778,
ENSG00000260806, ENSG00000260851, ENSG00000260874, ENSG00000260927, ENSG00000261002, ENSG00000261067, ENSG00000261071, ENSG00000261130, ENSG00000261147, ENSG00000261202, ENSG00000261220, ENSG00000261242, ENSG00000261348, ENSG00000261420, ENSG00000261423, ENSG00000261427, ENSG00000261431, ENSG00000261459, ENSG00000261485, ENSG00000261514, ENSG00000261595, ENSG00000261645, ENSG00000261884, ENSG00000261886, ENSG00000262001,
ENSG00000262099, ENSG00000262294, ENSG00000262304, ENSG00000262481, ENSG00000262583, ENSG00000262633, ENSG00000262660, ENSG00000262678, ENSG00000262801, ENSG00000262879, ENSG00000263020, ENSG00000263293, ENSG00000263307, ENSG00000263809, ENSG00000263884, ENSG00000263934, ENSG00000264057, ENSG00000264070, ENSG00000264488, ENSG00000264538, ENSG00000264545, ENSG00000264575, ENSG00000264668, ENSG00000264772, ENSG00000264920,
ENSG00000265008, ENSG00000265028, ENSG00000265257, ENSG00000265342, ENSG00000265758, ENSG00000265818, ENSG00000266302, ENSG00000266304, ENSG00000266501, ENSG00000266575, ENSG00000266604, ENSG00000266904, ENSG00000266929, ENSG00000266950, ENSG00000266955, ENSG00000266973, ENSG00000267001, ENSG00000267002, ENSG00000267022, ENSG00000267036, ENSG00000267059, ENSG00000267084, ENSG00000267110, ENSG00000267120, ENSG00000267144,
ENSG00000267173, ENSG00000267174, ENSG00000267179, ENSG00000267228, ENSG00000267261, ENSG00000267268, ENSG00000267278, ENSG00000267280, ENSG00000267282, ENSG00000267321, ENSG00000267334, ENSG00000267360, ENSG00000267385, ENSG00000267395, ENSG00000267422, ENSG00000267475, ENSG00000267477, ENSG00000267552, ENSG00000267676, ENSG00000267699, ENSG00000267750, ENSG00000267751, ENSG00000267852, ENSG00000267905, ENSG00000268061,
ENSG00000268107, ENSG00000268133, ENSG00000268230, ENSG00000268364, ENSG00000268643, ENSG00000268744, ENSG00000268750, ENSG00000268790, ENSG00000268858, ENSG00000268870, ENSG00000268889, ENSG00000269026, ENSG00000269038, ENSG00000269054, ENSG00000269107, ENSG00000269110, ENSG00000269139, ENSG00000269303, ENSG00000269307, ENSG00000269476, ENSG00000269749, ENSG00000269755, ENSG00000269859, ENSG00000269921, ENSG00000269961,
ENSG00000270024, ENSG00000270136, ENSG00000270177, ENSG00000270299, ENSG00000270316, ENSG00000270332, ENSG00000270344, ENSG00000270419, ENSG00000270435, ENSG00000270562, ENSG00000270604, ENSG00000270673, ENSG00000270876, ENSG00000271040, ENSG00000271099, ENSG00000271119, ENSG00000271200, ENSG00000271284, ENSG00000271335, ENSG00000271430, ENSG00000271538, ENSG00000271576, ENSG00000271741, ENSG00000271784, ENSG00000271853,
ENSG00000271855, ENSG00000271888, ENSG00000271918, ENSG00000271991, ENSG00000272081, ENSG00000272086, ENSG00000272145, ENSG00000272146, ENSG00000272162, ENSG00000272172, ENSG00000272205, ENSG00000272259, ENSG00000272273, ENSG00000272277, ENSG00000272384, ENSG00000272410, ENSG00000272438, ENSG00000272459, ENSG00000272502, ENSG00000272523, ENSG00000272524, ENSG00000272525, ENSG00000272556, ENSG00000272562, ENSG00000272617,
ENSG00000272645, ENSG00000272657, ENSG00000272663, ENSG00000272677, ENSG00000272679, ENSG00000272693, ENSG00000272721, ENSG00000272741, ENSG00000272752, ENSG00000272762, ENSG00000272822, ENSG00000272853, ENSG00000272869, ENSG00000272888, ENSG00000272894, ENSG00000272896, ENSG00000272916, ENSG00000272921, ENSG00000272931, ENSG00000272933, ENSG00000272969, ENSG00000272980, ENSG00000272994, ENSG00000273015, ENSG00000273047,
ENSG00000273062, ENSG00000273066, ENSG00000273084, ENSG00000273154, ENSG00000273155, ENSG00000273171, ENSG00000273184, ENSG00000273217, ENSG00000273259, ENSG00000273269, ENSG00000273299, ENSG00000273340, ENSG00000273345, ENSG00000273432, ENSG00000273654, ENSG00000273701, ENSG00000273724, ENSG00000273734, ENSG00000274086, ENSG00000274259, ENSG00000274322, ENSG00000274430, ENSG00000274605, ENSG00000274760, ENSG00000274798,
ENSG00000274874, ENSG00000275161, ENSG00000275198, ENSG00000275294, ENSG00000275359, ENSG00000275395, ENSG00000275634, ENSG00000275646, ENSG00000275674, ENSG00000275688, ENSG00000275693, ENSG00000275811, ENSG00000276116, ENSG00000276141, ENSG00000276302, ENSG00000276386, ENSG00000276784, ENSG00000276805, ENSG00000277072, ENSG00000277108, ENSG00000277460, ENSG00000277502, ENSG00000277524, ENSG00000277782, ENSG00000277922,
ENSG00000278013, ENSG00000278050, ENSG00000278144, ENSG00000278400, ENSG00000278952, ENSG00000279048, ENSG00000279068, ENSG00000279069, ENSG00000279114, ENSG00000279140, ENSG00000279227, ENSG00000279257, ENSG00000279259, ENSG00000279283, ENSG00000279306, ENSG00000279362, ENSG00000279407, ENSG00000279423, ENSG00000279446, ENSG00000279472, ENSG00000279491, ENSG00000279539, ENSG00000279546, ENSG00000279584, ENSG00000279601,
ENSG00000279602, ENSG00000279613, ENSG00000279641, ENSG00000279650, ENSG00000279663, ENSG00000279689, ENSG00000279691, ENSG00000279692, ENSG00000279742, ENSG00000279753, ENSG00000279799, ENSG00000279840, ENSG00000279859, ENSG00000279865, ENSG00000279879, ENSG00000279886, ENSG00000279901, ENSG00000279930, ENSG00000279988, ENSG00000280022, ENSG00000280032, ENSG00000280040, ENSG00000280129, ENSG00000280151, ENSG00000280152,
ENSG00000280161, ENSG00000280187, ENSG00000280233, ENSG00000280247, ENSG00000280277, ENSG00000280302, ENSG00000280331, ENSG00000280426, ENSG00000280571, ENSG00000280671, ENSG00000280734, ENSG00000280987, ENSG00000281010, ENSG00000281126, ENSG00000281311, ENSG00000281348, ENSG00000281501, ENSG00000282206, ENSG00000282278, ENSG00000282682, ENSG00000282827, ENSG00000282836, ENSG00000282988, ENSG00000282996, ENSG00000283189,
ENSG00000283196, ENSG00000283201, ENSG00000283208, ENSG00000283245, ENSG00000283299, ENSG00000283352, ENSG00000283411, ENSG00000283430, ENSG00000283515, ENSG00000283528, ENSG00000283549, ENSG00000283580, ENSG00000283590, ENSG00000283619, ENSG00000283627, ENSG00000283635, ENTPD1-AS1, ENTPD2, ENTPD3-AS1, ENTPD5, ENTPD6, ENTPD7, ENTPD8, ENTR1, ENTREP3,
ENY2, EOGT, EOLA1, EOLA1-DT, EOLA2, EOLA2-DT, EOMES, EP300, EP300-AS1, EP400P1, EPAS1, EPB41, EPB41L4B, EPB41L5, EPC1, EPC1-AS1, EPC2, EPCAM, EPCIP-AS1, EPG5, EPHA1, EPHA2, EPHB3, EPHB4, EPHX1,
EPHX2, EPM2A, EPM2A-DT, EPM2AIP1, EPN1, EPOR, EPPK1, EPRS1, EPS15L1, EPS8, EPS8L2, EPS8L3, ERAL1, ERAP1, ERBB2, ERBB3, ERBIN, ERC1, ERCC1, ERCC2, ERCC3, ERCC4, ERCC5, ERCC6, ERCC6L,
ERCC6L2, ERCC6L2-AS1, ERCC8, ERF, ERG28, ERGIC1, ERGIC2, ERH, ERICH1, ERICH6, ERICH6-AS1, ERLEC1, ERLIN1, ERLIN2, ERLN, ERMARD, ERMP1, ERN1, ERO1A, ERO1B, ERP29, ERP44, ERRFI1, ERV3-1, ERVK3-1,
ESAM-AS1, ESCO1, ESCO2, ESD, ESF1, ESPL1, ESPN, ESR2, ESRP2, ESRRA, ESS2, ESYT1, ESYT2, ESYT3, ETAA1, ETFA, ETFB, ETFDH, ETFRF1, ETHE1, ETNK1, ETNK1-DT, ETNPPL, ETS2, ETV2,
ETV4, ETV5, ETV6, EVA1A, EVA1B, EVI5, EVI5L, EVL, EVPL, EWSAT1, EXD1, EXD2, EXD3, EXO5, EXOC1, EXOC2, EXOC3L4, EXOC4, EXOC5, EXOC6B, EXOC7, EXOG, EXOSC1, EXOSC10, EXOSC2,
EXOSC3, EXOSC4, EXOSC5, EXOSC6, EXOSC7, EXOSC8, EXOSC9, EXT1, EXT2, EXTL1, EXTL2, EXTL3, EXTL3-AS1, EYA3, EYS, EZH1, EZH2, EZR, F10, F11, F12, F2, F2RL1, F3, F5,
F7, FA2H, FAABTP, FAAH, FAAH2, FAAP20, FAAP24, FABP1, FABP3, FABP5, FADD, FADS1, FADS2, FAF1, FAF2, FAH, FAHD1, FAHD2A, FALEC, FAM107B, FAM110A, FAM114A2, FAM117A, FAM117B, FAM120AOS,
FAM120B, FAM120C, FAM131A, FAM131B-AS2, FAM133B, FAM135A, FAM135B, FAM13A, FAM149B1, FAM156A, FAM157A, FAM161A, FAM162A, FAM169A, FAM174A, FAM174A-DT, FAM174B, FAM174C, FAM185A, FAM186A, FAM187A, FAM193B, FAM20A, FAM20C, FAM216A,
FAM219A, FAM219B, FAM21EP, FAM220A, FAM221B, FAM222A, FAM222B, FAM227A, FAM227B, FAM228B, FAM229B, FAM234A, FAM241A, FAM27C, FAM32A, FAM3A, FAM3B, FAM43A, FAM43B, FAM47E, FAM47E-STBD1, FAM66C, FAM76A, FAM76B, FAM81A,
FAM86B1, FAM86B2, FAM86B3P, FAM86C2P, FAM86DP, FAM86EP, FAM86FP, FAM86GP, FAM86HP, FAM86JP, FAM8A1, FAM91A1, FAN1, FANCA, FANCE, FANCG, FANCI, FANCL, FANCM, FANK1, FARP2, FARSA, FAS, FASN, FASTK,
FASTKD1, FASTKD2, FASTKD3, FASTKD4, FASTKD5, FAT1, FAU, FAUP4, FAXC, FAXDC2, FBF1, FBH1, FBL, FBLL1, FBLN1, FBN3, FBRS, FBXL12, FBXL13, FBXL15, FBXL17, FBXL20, FBXL4, FBXL5, FBXL6,
FBXL8, FBXL9P, FBXO11, FBXO15, FBXO16, FBXO17, FBXO2, FBXO21, FBXO22, FBXO24, FBXO25, FBXO27, FBXO28, FBXO30, FBXO31, FBXO33, FBXO34, FBXO34-AS1, FBXO38, FBXO4, FBXO42, FBXO44, FBXO45, FBXO46, FBXO48,
FBXO5, FBXO7, FBXO9, FBXW11, FBXW2, FBXW4, FBXW7, FBXW8, FBXW9, FCF1, FCGRT, FCHO1, FCHO2, FCHSD1, FCHSD2, FDFT1, FDPS, FDX1, FDX2, FDXACB1, FDXR, FEM1B, FEM1C, FEN1, FER,
FERMT1, FERMT2, FERMT3, FGA, FGB, FGD4, FGD5-AS1, FGD6, FGF20, FGFR1, FGFR1OP2, FGFR4, FGFRL1, FGG, FGGY, FGL1, FH, FHIP1A, FHIP1A-DT, FHIP1B, FHL1P1, FHL2, FHOD1, FHOD3, FICD,
FIGN, FILIP1L, FIP1L1, FIRRM, FIS1, FITM1, FIZ1, FKBP14, FKBP15, FKBP1A, FKBP1B, FKBP2, FKBP3, FKBP4, FKBP5, FKBP7, FKBP8, FKBP9, FKTN, FKTN-AS1, FLII, FLJ30679, FLNA, FLOT1, FLRT3,
FLT3LG, FLVCR1, FLVCR1-DT, FLYWCH1, FLYWCH2, FMC1, FMC1-LUC7L2, FMNL1, FMNL2, FMNL3, FMO4, FMO5, FMR1, FMR1-AS1, FN1, FNBP1, FNBP1L, FNBP4, FNDC3A, FNDC3B, FNIP1, FNIP2, FNTA, FO704657.1, FOCAD-AS1,
FOS, FOSB, FOSL1, FOSL2, FOXA1, FOXA3, FOXC1, FOXD1, FOXJ1, FOXJ3, FOXK2, FOXL1, FOXM1, FOXN2, FOXN3, FOXN3-AS1, FOXO1, FOXO3, FOXO4, FOXP1, FOXQ1, FOXRED1, FOXRED2, FPGS, FPGT,
FPGT-TNNI3K, FPR1, FRA10AC1, FRAS1, FRAT1, FRAT2, FREM1, FRG1, FRG1-DT, FRG1BP, FRG1CP, FRG1HP, FRG1JP, FRK, FRMD4B, FRMD5, FRMD6, FRRS1, FRS2, FRS3, FRY, FRYL, FSAF1, FSBP, FSCN1,
FSD1, FSD1L, FST, FSTL3, FTCD, FTCDNL1, FTH1, FTL, FTX, FUBP1, FUBP3, FUCA1, FUCA2, FUNDC1, FUOM, FUS, FUT5, FUT6, FUT8, FXN, FXR2, FXYD1, FXYD2, FXYD6, FYN,
FYRD1, FYTTD1, FZD5, FZD8, FZD9, FZR1, G2E3, G3BP1, G3BP2, G6PC1, G6PC3, G6PD, GAA, GABARAP, GABARAPL1, GABARAPL2, GABPA, GABRE, GADD45A, GADD45B, GADD45GIP1, GAK, GAL3ST1, GALE, GALK2,
GALM, GALNS, GALNT2, GALNT4, GALT, GAN, GANAB, GANC, GAPDH, GAPVD1, GAR1, GAR1-DT, GAREM1, GARIN2, GARRE1, GARS1, GART, GAS2, GAS2L3, GAS5, GASK1B, GATA2, GATA4, GATA6, GATA6-AS1,
GATAD1, GATAD2A, GATD1, GATD1-DT, GATD3, GATM, GBA1LP, GBA2, GBF1, GBP2, GCA, GCAT, GCC1, GCC2, GCC2-AS1, GCDH, GCH1, GCHFR, GCKR, GCLC, GCLM, GCN1, GCNT1, GCNT2, GCNT3,
GCSH, GDAP1, GDAP2, GDE1, GDF11, GDF15, GDF5, GDF9, GDPD1, GDPD2, GDPGP1, GEMIN2, GEMIN4, GEMIN5, GEMIN6, GEMIN7, GEMIN8, GET1, GET3, GET4, GFER, GFI1, GFI1B, GFM1, GFM2,
GFOD2, GFOD3P, GFPT1, GFPT2, GGA2, GGA3, GGCT, GGCX, GGH, GGNBP2, GGPS1, GGT1, GGT7, GHDC, GHET1, GHITM, GID4, GID8, GIGYF2, GIHCG, GIN1, GINM1, GINS1, GINS2, GINS3,
GINS4, GIPC1, GIPC2, GIPR, GIT2, GJB1, GJC2, GK, GK5, GLA, GLB1, GLB1L, GLCCI1, GLCE, GLDC, GLE1, GLG1, GLIPR1L1, GLIS2, GLIS2-AS1, GLMN, GLMP, GLO1, GLOD4, GLRA1,
GLRA2, GLRX, GLRX2, GLRX5, GLS, GLS2, GLT8D2, GLTC1, GLTP, GLTPD2, GLUD1, GLUD1P2, GLUD1P3, GLUL, GLYCTK, GLYR1, GMCL1, GMDS, GMDS-DT, GMEB1, GMEB2, GMFB, GMNN, GMPPA, GMPPB,
GMPS, GNA11, GNA12, GNAI2, GNAI3, GNAQ, GNAS, GNAT2, GNB1, GNB1-DT, GNB1L, GNB2, GNE, GNG4, GNG7, GNL1, GNL2, GNL3, GNL3L, GNMT, GNPAT, GNPDA2, GNPTAB, GNPTG, GNRHR2,
GNS, GOLGA1, GOLGA2, GOLGA4, GOLGA5, GOLGA7, GOLGA8A, GOLGA8B, GOLGB1, GOLPH3, GOLPH3L, GON4L, GON7, GOPC, GORAB, GORAB-AS1, GORASP1, GOSR1, GOSR2, GOT1, GOT1-DT, GOT2, GPAA1, GPALPP1, GPANK1,
GPATCH11, GPATCH2L, GPATCH3, GPATCH4, GPATCH8, GPBP1L1, GPC2, GPC3, GPCPD1, GPD1, GPER1, GPHA2, GPHN, GPHRA, GPHRB, GPI, GPKOW, GPN1, GPN2, GPN3, GPR107, GPR108, GPR137, GPR137C, GPR146,
GPR157, GPR158, GPR160, GPR17, GPR199P, GPR3, GPR35, GPR39, GPR6, GPR78, GPRC5C, GPRC5D-AS1, GPS1, GPS2, GPSM2, GPSM3, GPT, GPT2, GPX1, GPX2, GPX3, GPX4, GRAMD1A, GRAMD2B, GRAMD4,
GRB2, GRB7, GREB1, GRHL1, GRHPR, GRIA2, GRIFIN, GRIPAP1, GRK3, GRK4, GRK5, GRK6, GRM1, GRM2, GRN, GRPEL1, GRPEL2, GRSF1, GRTP1, GSDMA, GSDMD, GSE1, GSK3A, GSK3B, GSK3B-DT,
GSN, GSPT1, GSR, GSS, GSTA4, GSTCD, GSTK1, GSTM2, GSTM3, GSTO1, GSTZ1, GTF2A1, GTF2A1-AS1, GTF2A2, GTF2B, GTF2E1, GTF2E2, GTF2F2, GTF2H1, GTF2H2C, GTF2H3, GTF2H4, GTF2H5, GTF2I, GTF2IP12,
GTF2IRD1P1, GTF3A, GTF3C1, GTF3C2-AS2, GTF3C3, GTF3C5, GTF3C6, GTPBP1, GTPBP2, GTPBP3, GTPBP4, GTPBP6, GTPBP8, GTSE1, GTSE1-DT, GUCA2B, GUCY1A2, GUF1, GUK1, GUSB, GUSBP1, GUSBP11, GUSBP2, GVQW3, GXYLT1,
GYG1, GYS1, GZF1, H1-0, H1-10, H1-2, H1-4, H1-5, H1-9P, H2AC10P, H2AC11, H2AC13, H2AC14, H2AC15, H2AC17, H2AC20, H2AC21, H2AC4, H2AC6, H2AC7, H2AC8, H2AJ, H2AX, H2AZ1, H2AZ2,
H2AZ2-DT, H2BC10, H2BC11, H2BC13, H2BC14, H2BC15, H2BC17, H2BC18, H2BC21, H2BC3, H2BC4, H2BC5, H2BC7, H2BC8, H3-3A, H3-3B, H3C10, H3C12, H3C13, H3C4, H3C6, H3C9P, H3P41, H4C11, H4C12,
H4C16, H4C2, H4C3, H4C4, H4C5, H4C8, H6PD, HAAO, HABP4, HACD1, HACD2, HACE1, HACL1, HACL2, HADH, HADHA, HADHB, HAGH, HAGLR, HAL, HAP1, HAPLN1, HARBI1, HARS1, HARS2,
HAS3, HASPIN, HAT1, HAUS1, HAUS3, HAUS4, HAUS5, HAUS5-DT, HAUS6, HAUS8, HAVCR1, HAVCR2, HAX1, HBEGF, HBP1, HBS1L, HBZP1, HCAR1, HCAR3, HCCS, HCCS-DT, HCFC2, HCG15, HCG18, HCG20,
HCG25, HCG27, HCG9, HCN3, HCP5, HDAC1, HDAC10, HDAC11, HDAC11-AS1, HDAC2, HDAC4, HDAC4-AS1, HDAC5, HDAC6, HDAC7, HDGF, HDGFL2, HDHD2, HDHD3, HDIP1, HDLBP, HEATR4, HEATR5A, HEATR5A-DT, HEATR5B,
HEBP1, HEBP2, HECTD1, HECTD3, HECTD4, HELB, HELLS, HELQ, HELZ, HELZ2, HEMK1, HEMK2, HEPACAM, HERC1, HERC2P2, HERC3, HERC4, HERPUD1, HERPUD2, HERPUD2-AS1, HES1, HES4, HES6, HEXA, HEXA-AS1,
HEXB, HEXIM1, HEXIM2, HEY1, HEY2, HEY2-AS1, HGD, HGFAC, HGH1, HGS, HGSNAT, HHATL, HHATL-AS1, HHEX, HIBADH, HIBCH, HIC2, HID1, HIF1A, HIF1AN, HIGD1A, HIGD2A, HIGD2B, HIKESHI, HILPDA,
HILPDA-AS1, HINFP, HINT1, HINT2, HINT3, HIP1, HIPK1, HIRA, HIRIP3, HISLA, HIST1H3B, HIST1H3C, HIVEP1, HIVEP2, HIVEP3, HJURP, HK2, HK2-DT, HKDC1, HLA-A, HLA-C, HLA-DMA, HLA-E, HLA-F-AS1, HLA-K,
HLCS, HLF, HLTF, HM13, HM13-AS1, HM13-IT1, HMCES, HMG20B, HMGA1, HMGA2, HMGB1, HMGB2, HMGB3, HMGB3P22, HMGCL, HMGCR, HMGCS1, HMGN1, HMGN2, HMGN3, HMGN4, HMGXB3, HMGXB4, HMMR, HMOX1,
HMOX2, HNF1A, HNF1A-AS1, HNF1B, HNF4A, HNF4G, HNMT, HNRNPA0, HNRNPA1, HNRNPA2B1, HNRNPA3, HNRNPAB, HNRNPC, HNRNPD, HNRNPDL, HNRNPF, HNRNPH1, HNRNPH2, HNRNPH3, HNRNPK, HNRNPL, HNRNPLL, HNRNPM, HNRNPR, HNRNPU,
HNRNPUL1, HNRNPUL2, HNRNPUL2-BSCL2, HOGA1, HOMER1, HOMER2, HOOK1, HOOK2, HOOK3, HOXA4, HOXA5, HOXA6, HOXD1, HP, HP1BP3, HPCAL1, HPD, HPF1, HPN, HPR, HPS3, HPS4, HPS5, HRAS, HRC,
HRH3, HS1BP3-IT1, HS2ST1, HS3ST2, HS3ST3B1, HS6ST1, HSBP1, HSBP1L1, HSCB, HSD11B1L, HSD11B2, HSD17B1-AS1, HSD17B10, HSD17B11, HSD17B12, HSD17B2, HSD17B6, HSD17B7, HSD17B7P2, HSD17B8, HSD3B7, HSDL2, HSF1, HSF2, HSF2BP,
HSF4, HSP90AA1, HSP90AB1, HSP90B1, HSPA13, HSPA14, HSPA1A, HSPA1B, HSPA1L, HSPA2, HSPA2-AS1, HSPA4, HSPA5, HSPA5-DT, HSPA8, HSPA9, HSPB1, HSPB6, HSPB7, HSPB9, HSPBAP1, HSPBP1, HSPD1, HSPE1, HSPE1-MOB4,
HSPG2, HSPH1, HTD2, HTR1A, HTR5A, HTR7P1, HTRA2, HTT, HUS1, HUWE1, HYAL1, HYAL2, HYAL3, HYCC1, HYOU1, HYPK, IARS1, IBA57, IBA57-DT, IBTK, ICAM1, ICAM2, ICAM3, ICE1, ICE2,
ID1, ID2, ID2-AS1, ID3, IDE, IDH1, IDH1-AS1, IDH3A, IDH3B, IDH3G, IDI1, IDS, IDUA, IER2, IER3, IER3IP1, IER5, IER5L, IFFO1, IFFO2, IFI27L1, IFI30, IFI35, IFI6, IFIT1,
IFITM2, IFITM3, IFNAR1, IFNGR1, IFRD1, IFRD2, IFT122, IFT140, IFT172, IFT20, IFT25, IFT46, IFT52, IFT56, IFT57, IFT74, IFT74-AS1, IFT80, IFT88, IFTAP, IGBP1, IGDCC3, IGF2, IGF2BP2, IGF2BP3,
IGFBP1, IGFBP3, IGFBP4, IGFBP6, IGFL4, IGFLR1, IGHMBP2, IGLV1-36, IGLV1-47, IGSF23, IGSF8, IK, IKBKB, IKBKB-DT, IKBKG, IKZF3, IKZF4, IKZF5, IL11RA, IL13RA1, IL17D, IL17RA, IL17RB, IL17RC, IL1R1,
IL1R2, IL1RAP, IL1RN, IL22RA1, IL23A, IL32, IL34, IL4I1, IL4R, IL5, IL5RA, IL6R, IL6ST, IL6ST-DT, IL9RP4, ILF2, ILF3, ILF3-DT, ILK, ILKAP, ILRUN, ILRUN-AS1, IMMP1L, IMMP2L, IMP3,
IMP4, IMPA1, IMPA2, IMPACT, IMPDH1, IMPDH2, INAFM1, INCA1, INCENP, ING1, ING2, ING2-DT, ING3, ING4, ING5, INHBA, INHBE, INIP, INKA2, INKA2-AS1, INO80, INO80B, INO80B-WBP1, INO80C, INO80D,
INO80E, INPP4A, INPP5A, INPP5B, INPP5D, INPP5F, INPP5J, INPP5K, INPPL1, INSIG2, INSR, INTS1, INTS10, INTS12, INTS13, INTS14, INTS15, INTS2, INTS3, INTS4, INTS5, INTS6, INTS6-AS1, INTS8, INVS,
IP6K1, IP6K2, IPMK, IPO11, IPO13, IPO7, IPO8, IPO9, IPO9-AS1, IPPK, IQCB1, IQCC, IQCE, IQCH, IQCK, IQGAP1, IQGAP2, IQGAP3, IQSEC1, IRAG1-AS1, IRAK2, IRAK4, IRF1, IRF2, IRF2-DT,
IRF2BP1, IRF2BP2, IRF2BPL, IRF3, IRF9, IRGQ, IRS1, ISCA1, ISCA2, ISCU, ISG15, ISG20, ISL2, ISLR2, ISM2, ISOC2, IST1, ITCH, ITFG1, ITFG2, ITFG2-AS1, ITGA1, ITGA2, ITGA2-AS1, ITGA6,
ITGA9, ITGAE, ITGAL, ITGAV, ITGB1, ITGB1-DT, ITGB1BP1, ITGB5, ITIH1, ITIH2, ITIH3, ITK, ITM2B, ITPA, ITPKA, ITPKC, ITPR1, ITPR1-DT, ITPR2, ITPRIP, ITPRIPL2, ITSN1, IVD, IZUMO4, JADE1,
JADE2, JADE3, JAG1, JAGN1, JAK3, JAM3, JARID2, JDP2, JKAMP, JMJD1C, JMJD4, JMJD6, JOSD1, JPT1, JPT2, JPX, JRK, JRKL, JSRP1, JTB, JTB-DT, JUNB, JUND, JUP, KALRN

Factor: DRAP1 (DR1 associated protein 1)
